Organism: Homo sapiens
Source: Harmonizome
Gene-disease associations curated from genetic association studies

diabetes mellitus type ii; diabetes mellitus, type 2; diseases in twins: APOB
  disease cluster belonging to disease group metabolic (Genetic Association Database)
graft vs host disease; leukemia; multiple myeloma; recurrence: HLA-C, HLA-DPB1
  disease cluster belonging to disease group cancer (Genetic Association Database)
anger-related traits: TPH1
  disease cluster belonging to disease group psych (Genetic Association Database)
plasminogen activator inhibitor-1: ACE, AGTR1, SERPINE1
  disease cluster belonging to disease group metabolic (Genetic Association Database)
diabetes mellitus, type 1; gastroenteritis; pregnancy complications, infectious; pregnancy in diabetics: HLA-DQA1, HLA-DQB1
  disease cluster belonging to disease group immune (Genetic Association Database)
alpha thalassemia; alpha-thalassemia; beta thalassemia; beta-thalassemia: HBB, HFE
  disease cluster belonging to disease group unknown (Genetic Association Database)
dna damage; precursor cell lymphoblastic leukemia-lymphoma: CYP2E1, XRCC1
  disease cluster belonging to disease group cancer (Genetic Association Database)
plasma folate vitamin b12 homocyst(e)ine and colorectal cancer risk: MTRR
  disease cluster belonging to disease group cancer (Genetic Association Database)
atrophy; gastritis; helicobacter infections; stomach neoplasms: CD14, TLR4
  disease cluster belonging to disease group cancer (Genetic Association Database)
cervical neoplasm; lymphatic metastasis; uterine cervical neoplasms: FAS, FASLG
  disease cluster belonging to disease group cancer (Genetic Association Database)
blast crisis; blast phase; myeloproliferative disorders: IDH1, IDH2, JAK2, MPL
  disease cluster belonging to disease group unknown (Genetic Association Database)
bone density; coronary calcification: MGP, SPP1
  disease cluster belonging to disease group metabolic (Genetic Association Database)
colorectal neoplasms, hereditary nonpolyposis; hereditary nonpolyposis colorectal neoplasms; microsatellite instability: MLH1, MSH2
  disease cluster belonging to disease group cancer (Genetic Association Database)
ovarian cancer; thyroid cancer; pheochromocytoma: RET
  disease cluster belonging to disease group cancer (Genetic Association Database)
thyroid cancer; thyroid carcinoma, sporadic medullary: RET
  disease cluster belonging to disease group cancer (Genetic Association Database)
aortic aneurysm, abdominal; arterial occlusive diseases: MMP3
  disease cluster belonging to disease group cardiovascular (Genetic Association Database)
cystic fibrosis; steatorrhea: CFTR
  disease cluster belonging to disease group other (Genetic Association Database)
crohn disease; crohn's disease; periodontal pocket; periodontitis: NOD2
  disease cluster belonging to disease group immune (Genetic Association Database)
cyp1a2 activity: CYP1A2, CYP2C19
  disease cluster belonging to disease group metabolic (Genetic Association Database)
head and neck squamous cell cancer: TP53
  disease cluster belonging to disease group metabolic (Genetic Association Database)
body weight; gastrointestinal stromal tumors: ABCB1, ABCG2, CYP3A4, CYP3A5, ORM1
  disease cluster belonging to disease group metabolic (Genetic Association Database)
alveolar echinococcosis: HLA-DRB1
  An echinococcosis that is caused by the larvae of Echinococcus multilocularis affecting the liver as a slow growing, destructive tumor, with abdominal pain, biliary obstruction, and occasionally metastatic lesions into the lungs and brain. (Human Disease Ontology, DOID_12148)
long-term kidney allograft survival: IL6
  disease cluster belonging to disease group other (Genetic Association Database)
sodium transport rate, erythrocyte: ADD1
  disease cluster belonging to disease group unknown (Genetic Association Database)
cleft lip with or without cleft palate; cleft palate, isolated: TGFB3
  disease cluster belonging to disease group developmental (Genetic Association Database)
conversion from colorectal adenoma to early carcinoma: TP53
  disease cluster belonging to disease group cancer (Genetic Association Database)
esophageal neoplasms; neoplasms, squamous cell; oesophageal neoplasm: CYP2E1, GSTM1
  disease cluster belonging to disease group cancer (Genetic Association Database)
lipoprotein, ldl: APOC3, SERPINE1
  disease cluster belonging to disease group metabolic (Genetic Association Database)
amyotrophic lateral sclerosis; dementia; parkinson disease: DCTN1
  disease cluster belonging to disease group neurological (Genetic Association Database)
plasma cholesterol levels and body mass index: MTTP
  disease cluster belonging to disease group metabolic (Genetic Association Database)

Collection: GAD Gene-Disease Associations
